Organism: Homo sapiens
Source: miEAA, Published Diseases mature

microRNAs (156):
hsa-miR-23b-3p, hsa-miR-223-3p, hsa-miR-615-5p, hsa-miR-328-3p, hsa-miR-133a-3p, hsa-miR-30a-5p, hsa-miR-374b-3p, hsa-miR-16-1-3p, hsa-miR-30d-5p, hsa-miR-449b-5p, hsa-miR-146a-5p, hsa-miR-339-5p, hsa-miR-584-5p, hsa-miR-608, hsa-miR-365a-3p, hsa-miR-375-3p, hsa-miR-151a-3p, hsa-miR-22-5p, hsa-miR-1281, hsa-miR-183-3p, hsa-miR-539-5p, hsa-miR-130b-5p, hsa-miR-125b-5p, hsa-miR-142-3p, hsa-miR-29c-5p,
hsa-miR-302e, hsa-miR-1224-3p, hsa-miR-424-3p, hsa-miR-624-5p, hsa-miR-30e-3p, hsa-miR-1180-3p, hsa-miR-92a-3p, hsa-miR-421, hsa-miR-137-3p, hsa-miR-302d-5p, hsa-miR-26b-3p, hsa-miR-589-3p, hsa-miR-135a-3p, hsa-miR-765, hsa-miR-892a, hsa-miR-192-5p, hsa-miR-204-5p, hsa-miR-101-5p, hsa-miR-548i, hsa-miR-32-3p, hsa-miR-129-5p, hsa-miR-92a-1-5p, hsa-let-7d-3p, hsa-miR-877-5p, hsa-miR-423-3p,
hsa-miR-135b-5p, hsa-miR-361-5p, hsa-miR-342-5p, hsa-miR-627-5p, hsa-miR-629-3p, hsa-miR-643, hsa-miR-15b-3p, hsa-miR-744-3p, hsa-miR-1275, hsa-miR-193b-5p, hsa-miR-589-5p, hsa-miR-1260a, hsa-miR-576-5p, hsa-let-7g-5p, hsa-miR-181a-2-3p, hsa-miR-98-5p, hsa-miR-142-5p, hsa-miR-30e-5p, hsa-miR-943, hsa-miR-331-5p, hsa-miR-409-3p, hsa-miR-491-5p, hsa-miR-877-3p, hsa-miR-92b-5p, hsa-miR-129-1-3p,
hsa-miR-140-3p, hsa-miR-34a-5p, hsa-miR-939-5p, hsa-miR-92b-3p, hsa-miR-99a-5p, hsa-miR-502-5p, hsa-miR-1249-3p, hsa-miR-1262, hsa-miR-96-5p, hsa-miR-507, hsa-miR-361-3p, hsa-miR-378a-3p, hsa-miR-362-3p, hsa-miR-18a-3p, hsa-let-7c-5p, hsa-miR-1226-3p, hsa-miR-99b-3p, hsa-miR-148a-5p, hsa-miR-636, hsa-miR-658, hsa-let-7e-5p, hsa-miR-378a-5p, hsa-miR-29c-3p, hsa-miR-146b-5p, hsa-miR-186-5p,
hsa-miR-595, hsa-miR-483-3p, hsa-miR-193b-3p, hsa-miR-942-5p, hsa-miR-7-5p, hsa-miR-1304-5p, hsa-miR-194-3p, hsa-miR-659-3p, hsa-miR-516b-3p, hsa-miR-215-5p, hsa-miR-296-3p, hsa-let-7i-5p, hsa-miR-501-5p, hsa-miR-19b-3p, hsa-miR-145-5p, hsa-miR-362-5p, hsa-miR-1227-3p, hsa-miR-675-5p, hsa-miR-199a-5p, hsa-miR-625-5p, hsa-miR-126-5p, hsa-miR-324-5p, hsa-miR-625-3p, hsa-miR-193a-5p, hsa-miR-374a-5p,
hsa-miR-133b, hsa-miR-563, hsa-miR-509-3p, hsa-miR-664a-3p, hsa-miR-532-5p, hsa-miR-29a-3p, hsa-miR-629-5p, hsa-miR-196b-5p, hsa-miR-668-3p, hsa-miR-132-5p, hsa-miR-484, hsa-miR-1248, hsa-miR-130a-5p, hsa-miR-1303, hsa-miR-1825, hsa-miR-601, hsa-miR-23a-3p, hsa-miR-1236-3p, hsa-miR-125a-5p, hsa-miR-150-5p, hsa-miR-16-2-3p, hsa-miR-331-3p, hsa-miR-29b-2-5p, hsa-miR-191-5p, hsa-miR-619-3p,
hsa-miR-1197, hsa-miR-885-5p, hsa-miR-551b-5p, hsa-miR-662, hsa-miR-671-3p, hsa-miR-422a

microRNA set: melanoma upregulated
